CTD Gene-Chemical Interactions
Organism: Homo sapiens
Source: Harmonizome
Chemical-gene interactions curated from literature

CYP26A1 (4-oxoretinol)
KEAP1, NFE2L2 (brusatol; A triterpenoid that has formula C26H32O11. (Chemical Entities of Biological Interest Ontology, CHEBI_3197))
SLC22A6, SLC22A8 (cefoselis; A cephalosporin that has formula C19H22N8O6S2. (Chemical Entities of Biological Interest Ontology, CHEBI_3496))
AHR, PDGFA, PDGFB, VEGFA (cyanidin)
ABCB1, CYP3A4, CYP3A5, HBG2, NR1I2 (Troleandomycin)
ABCB11, ALB, CCL2, CCL3 (atazanavir)
APEX1, CYP2E1, POLB (ethylene)
HTR1A, HTR2A, SOX17 (ziprasidone; A piperazine compound having 1,2-benzothiazol-3-yl- and 2-(6-chloro-1,3-dihydro-2-oxindol-5-yl)ethyl substituents attached to the nitrogen atoms. (Chemical Entities of Biological Interest Ontology, CHEBI_10119))
CYP3A4 (deoxyelephantopin; A sesquiterpenoid that has formula C19H20O6. (Chemical Entities of Biological Interest Ontology, CHEBI_4409))
IL1B, NFKBIA, NOS2, TNF (praeruptorin A)
CRHR1, IL6, POMC, TNF (R 121919)
CYP3A4 (azamulin)
CYP1A1 (2,7-dichlorodibenzo-4-dioxin)
CYP2B6 (UAB 30)
AHR, CYP1A1 (M50354)
JAK1, KCNH2 (Amantadine; A member of the class of adamantanes that is used as an antiviral and antiparkinson drug. (Chemical Entities of Biological Interest Ontology, CHEBI_2618))
PGR (Oviol)
IL6, NOS2, STAT3, TNF (praeruptorin E)
CYP1A2, CYP2D6, PRL (duloxetine)
IL6, NR1H2, NR1H3 (GSK 3987)
AOC1, PPARG (phenylamil; A pyrazine that has formula C12H12ClN7O. (Chemical Entities of Biological Interest Ontology, CHEBI_34919))
AHR (1,2-cyclohexanediamine)
KCNH2 (cyamemazine)
CHEK1, H2AX, PPM1D (Soil Pollutants)
CREB1 (3,5-dimethoxy-4'-hydroxystilbene)
PDGFA, PDGFB (peonidin; An anthocyanidin cation that is flavylium bearing four hydroxy substituents at positions 3, 4', 5 and 7 as well as a methoxy substituent at position 3'. (Chemical Entities of Biological Interest Ontology, CHEBI_75314))
CHRNA4, CHRNB2 (Bentonite)
CASP3, NFKB1, PTGS2 (L-161982)
EDNRA, EDNRB (LU 224332)
AHR (Phenylhydrazines; Any member of the class of hydrazines carrying a phenyl substituent. (Chemical Entities of Biological Interest Ontology, CHEBI_25996))
